Kinase: NEK5 (NIMA related kinase 5)
Species: Homo sapiens
Database: KEA3, GTEx.coexp library
Content: genes co-expressed with the kinase across GTEx samples

Co-expressed genes (300):
ABHD1 ACR ACRBP ACRV1 ADAD1 ADAM18 ADAM2 ADAM29 ADAM30 ADAM32 ADGB AGBL2 AGBL5 AK8 AKAP14 AKAP3 ANKRD7 APOBEC4 ARMC2 ARMC3 AXDND1 BOD1L2 BRDT BTG4 C11orf65
C16orf96 C1orf141 C1orf167 C1orf94 C6orf118 C9orf43 CAGE1 CALR3 CASC16 CATSPERD CATSPERE CATSPERT CATSPERZ CCDC110 CCDC136 CCDC157 CCDC158 CCDC180 CCDC27 CCDC33 CCDC42 CCDC60 CCDC62 CCDC74B CCDC83
CCDC87 CCDC89 CCER1 CCIN CCT6B CETN1 CFAP100 CFAP107 CFAP141 CFAP184 CFAP206 CFAP210 CFAP221 CFAP251 CFAP276 CFAP299 CFAP300 CFAP43 CFAP45 CFAP46 CFAP53 CFAP57 CFAP65 CFAP77 CFAP90
CFAP97D1 CFAP99 CHCT1 CIMIP1 CIMIP2C CIMIP4 CIMIP6 CMTM2 CNBD2 COX8C CRISP2 CT62 DAB1-AS1 DAW1 DDI1 DEUP1 DNAAF1 DNAAF3 DNAAF6 DNAAF8 DNAH10 DNAH3 DNAI1 DNAI2 DNAI4
DNAI7 DNALI1 DRC1 DRC10 DRC2 DRC5 DRC7 DSCR8 DYDC1 DYNLRB2 EFCAB10 EFCAB5 EFCAB6 EFHB EQTN ERICH2 ERICH6 FAM170A FAM186B FAM217A FAM221B FAM81B FANK1 FBXO15 FBXO24
FHAD1 FNDC11 FTMT GALNTL5 GARIN1B GK2 GLB1L GTSF1 HDGFL1 HSF2BP HSF5 IGSF11-AS1 IL13 IQCH IQUB KCNU1 KDM4D KIF2B KIF9 KLHL10 KRT18P55 LCA5L LDHC LEF1-AS1 LEKR1
LIAT1 LINC00301 LINC00347 LINC01304 LINC02901 LMNTD1 LRRC18 LRRC27 LRRC36 LRRC46 LRRC71 LRRC9 LRRIQ1 LRRIQ3 LRTOMT LRWD1 LYZL1 LYZL2 MAEL MAP3K19 MARCHF10 MARCHF11 MCHR2-AS1 MIR663AHG MMEL1
MNS1 MORC2-AS1 MROH2B MYCBPAP NRAV NT5C1B NUP210L ODAD1 ODAD2 ODAD4 ODF2 OSCP1 PABPC3 PAPOLB PCSK4 PDHA2 PDZD9 PFN4 PGK2 PHACTR2-AS1 PHF7 PIERCE1 PIH1D2 PLCZ1 PPIL6
PPP1R2B PPP1R36 PPP1R42 PPP3R2 PRKACG PRPS1L1 PRSS54 RBMXL2 REC114 RGS22 RGSL1 RIBC1 RIBC2 RNF113B RNF148 RNF32 ROPN1 ROPN1B ROPN1L RPGRIP1 RPL10L RSPH10B RSPH10B2 RSPH6A RSPH9
SAMD15 SAXO1 SAXO4 SEPTIN12 SHCBP1L SLC6A16 SLC9B1 SLC9C2 SLCO6A1 SOX30 SPA17 SPACA1 SPACA9 SPAG17 SPAG6 SPATA16 SPATA17 SPATA18 SPATA22 SPATA31F1 SPATA31G1 SPATA33 SPATA4 SPATS1 SPDYA
SPINK2 SPMIP6 SSMEM1 SUN3 TBATA TBC1D21 TBL2 TCP10L TCP11 TEKT1 TEKT2 TEKT3 TEKT4 TEX26 TEX38 TKTL2 TMCO5A TMEM202 TMEM225B TMEM232 TMPRSS12 TPD52L3 TRIML1 TSACC TSBP1
TSGA10 TSGA13 TSNAXIP1 TTC21A TTC23L TTC29 TTLL10 TTLL13 TTLL5 TTLL6 TULP2 UBE2U USP29 VWA3B WDR87 WDR93 YBX2 ZBBX ZC2HC1C ZC3H11D ZFAND4 ZMYND10 ZMYND12 ZPBP ZPBP2
